Phenotype: normal RNA pyrophosphohydrolase activity
Species: Schizosaccharomyces pombe
Database: PomBase single-locus phenotype annotations
Description: A molecular function phenotype in which the observed rate of RNA pyrophosphohydrolase activity is normal (i.e. indistinguishable from wild type).
Identifier: FYPO:0003665
Parent terms: is a normal catalytic activity

Genes whose perturbation gives this phenotype (1):
- din1 (RNA NAD-cap (NAD-forming) hydrolase/RNA pyrophosphohydrolase Din1): din1-W159A (amino_acid_mutation, Not assayed or wild type, Enzyme assay data) PMID:19194460; din1-K256A (amino_acid_mutation, Not assayed or wild type, Enzyme assay data) PMID:19194460
